Relations of Homo sapiens G3BP2 in curated interaction databases, through Pathway Commons

G3BP2 interacts with AAAS (IntAct) [PMID 34901782]; ABCE1 (BioGRID) [PMID 35271311]; ABL1 (IntAct) [PMID 17474147]; ACTA1 (IntAct) [PMID 26184334]; ADAR (BioGRID) [PMID 35271311]; ADSL (BioGRID) [PMID 26344197]; AFG3L2 (IntAct) [PMID 34901782]; AGO2 (BioGRID) [PMID 29395067]; AHCY (IntAct) [PMID 28877994]; AIMP1 (BioGRID) [PMID 35271311]; ANLN (BioGRID) [PMID 31586073]; ANP32E (BioGRID) [PMID 35831314]; ARL1 (IntAct) [PMID 34901782]; ARRB2 (IntAct/BioGRID) [PMID 17620599]; ASCC3 (IntAct/BioGRID) [PMID 19615732]; ATAD3A (IntAct) [PMID 34901782]; ATG16L1 (BioGRID) [PMID 30196744]; ATP1A1 (IntAct) [PMID 34901782]; ATP2A2 (IntAct) [PMID 34901782]; ATP5PB (IntAct) [PMID 34901782]; ATP5PO (IntAct) [PMID 34901782]; ATXN2 (IntAct/BioGRID) [PMID 26184334, 29395067]; ATXN2L (IntAct/BioGRID) [PMID 19615732, 24981860, 26184334, 26186194, 28514442, 33961781 and 1 more]; AURKB (IntAct/BioGRID) [PMID 31586073, 32707033, 34901782]; AXL (IntAct/BioGRID) [PMID 31980649].
G3BP2 interacts with BAP1 (BioGRID) [PMID 35446349]; BASP1 (BioGRID) [PMID 35831314]; BCR (IntAct/BioGRID) [PMID 32707033]; BIN1 (IntAct) [PMID 37100772]; BIRC3 (BioGRID) [PMID 30948266]; BMI1 (IntAct/BioGRID) [PMID 24457600, 34316702]; BRD7 (BioGRID) [PMID 30940648]; BTF3 (BioGRID) [PMID 33644029]; BTRC (BioGRID) [PMID 36199071]; C1QBP (IntAct) [PMID 26184334]; C7orf50 (BioGRID) [PMID 35271311]; CA9 (BioGRID) [PMID 23181366]; CAD (IntAct) [PMID 34901782]; CAMK2A (IntAct/BioGRID) [PMID 31980649]; CAND1 (IntAct/BioGRID) [PMID 21145461]; CAPRIN1 (IntAct/BioGRID) [PMID 24981860, 27022092, 29395067, 33961781, 34799561, 34901782 and 1 more]; CAPZB (BioGRID) [PMID 35271311]; CBX4 (BioGRID) [PMID 24981860]; CCDC124 (BioGRID) [PMID 35271311]; CCNF (BioGRID) [PMID 36114006]; CCNT2 (BioGRID) [PMID 24981860]; CDK2 (BioGRID) [PMID 21319273]; CDK9 (BioGRID) [PMID 26209609]; CELF1 (BioGRID) [PMID 29395067]; CEP135 (IntAct) [PMID 35709258].
G3BP2 interacts with CEP152 (IntAct) [PMID 35709258]; CEP63 (IntAct) [PMID 35709258]; CFH (BioGRID) [PMID 34943047]; CFTR (IntAct) [PMID 36012204]; CHMP4B (BioGRID) [PMID 31586073]; CIT (BioGRID) [PMID 31586073]; CKAP4 (BioGRID) [PMID 35271311]; CKMT2 (BioGRID) [PMID 35271311]; CLEC14A (BioGRID) [PMID 23979707]; CMTR1 (BioGRID) [PMID 30320910]; CNOT10 (BioGRID) [PMID 35271311]; CNOT11 (BioGRID) [PMID 35271311]; COIL (IntAct/BioGRID) [PMID 34901782, 35271311]; COPS5 (IntAct/BioGRID) [PMID 21145461]; COQ8A (IntAct) [PMID 34901782]; CPEB4 (BioGRID) [PMID 29395067]; CRB1 (IntAct) [PMID 26184334]; CSDE1 (BioGRID) [PMID 29395067]; CSNK1D (BioGRID) [PMID 24981860]; CTBP1 (IntAct) [PMID 31041561]; CTTN (IntAct) [PMID 28877994]; CUL1 (IntAct/BioGRID) [PMID 21145461]; CUL3 (IntAct/BioGRID) [PMID 21145461]; CYLD (BioGRID) [PMID 27591049]; DAZL (BioGRID) [PMID 29395067].
G3BP2 interacts with DCLK1 (IntAct/BioGRID) [PMID 32707033]; DCP1B (IntAct/BioGRID) [PMID 26184334, 35271311]; DDIT3 (IntAct) [PMID 34799561]; DDRGK1 (BioGRID) [PMID 32807901]; DDX10 (IntAct/BioGRID) [PMID 19615732]; DDX18 (IntAct) [PMID 34901782]; DDX21 (IntAct) [PMID 34901782]; DDX24 (IntAct/BioGRID) [PMID 19615732]; DDX3X (BioGRID) [PMID 29395067]; DDX6 (IntAct/BioGRID) [PMID 24778252, 24981860, 26184334, 29395067]; DHX29 (BioGRID) [PMID 35271311]; DHX30 (IntAct/BioGRID) [PMID 34901782, 35271311]; DHX57 (BioGRID) [PMID 35271311]; DHX9 (IntAct/BioGRID) [PMID 26184334, 35271311]; DICER1 (IntAct) [PMID 21858095]; DOT1L (BioGRID) [PMID 35850772]; DRG1 (BioGRID) [PMID 35271311]; DUSP4 (IntAct/BioGRID) [PMID 31980649]; DUSP6 (IntAct/BioGRID) [PMID 31980649]; DYRK2 (IntAct/BioGRID) [PMID 32707033]; ECT2 (BioGRID) [PMID 31586073]; EDC3 (IntAct) [PMID 26184334]; EDC4 (BioGRID) [PMID 35271311]; EDF1 (BioGRID) [PMID 35271311]; EFTUD2 (BioGRID) [PMID 28515276].
G3BP2 interacts with EIF1B (IntAct) [PMID 17353931]; EIF2AK2 (IntAct) [PMID 33495715]; EIF2S1 (BioGRID) [PMID 35271311]; EIF2S2 (BioGRID) [PMID 35271311]; EIF2S3 (BioGRID) [PMID 35271311]; EIF3A (BioGRID) [PMID 35271311]; EIF3B (BioGRID) [PMID 35271311]; EIF3C (BioGRID) [PMID 35271311]; EIF3E (BioGRID) [PMID 35271311]; EIF3F (BioGRID) [PMID 35271311]; EIF3G (BioGRID) [PMID 35271311]; EIF3H (BioGRID) [PMID 35271311]; EIF3I (BioGRID) [PMID 35271311]; EIF3J (BioGRID) [PMID 35271311]; EIF3K (BioGRID) [PMID 35271311]; EIF3L (BioGRID) [PMID 35271311]; EIF3M (BioGRID) [PMID 35271311]; EIF4A1 (BioGRID) [PMID 29395067, 35271311]; EIF4B (BioGRID) [PMID 35271311]; EIF4ENIF1 (IntAct) [PMID 26184334]; EIF4G1 (BioGRID) [PMID 31114027, 35271311]; ELAVL1 (BioGRID) [PMID 19322201]; EP300 (BioGRID) [PMID 33742100]; EPRS1 (BioGRID) [PMID 35271311]; ERMAP (BioGRID) [PMID 33961781].
G3BP2 interacts with ESR1 (IntAct/BioGRID) [PMID 21182205, 33731348]; EXOSC2 (BioGRID) [PMID 35271311]; EXOSC3 (BioGRID) [PMID 35271311]; FAM120A (BioGRID) [PMID 29395067, 35271311]; FAM120C (BioGRID) [PMID 29395067]; FAM76A (BioGRID) [PMID 24981860]; FAM76B (BioGRID) [PMID 24981860]; FARS2 (IntAct/BioGRID) [PMID 19615732]; FAU (BioGRID) [PMID 35271311]; FBXW8 (BioGRID) [PMID 31343991]; FMR1 (IntAct/BioGRID) [PMID 29395067, 34901782, 35271311]; FUBP3 (BioGRID) [PMID 29395067]; FUS (IntAct) [PMID 27460707]; FXR1 (BioGRID) [PMID 29395067, 35271311]; FXR2 (IntAct/BioGRID) [PMID 24778252, 26184334, 29395067]; FZR1 (BioGRID) [PMID 33306668]; G3BP1 (IntAct/BioGRID) [PMID 24981860, 26184334, 26186194, 26777405, 28514442, 29395067 and 3 more]; GABARAPL2 (IntAct) [PMID 20562859]; GIT1 (BioGRID) [PMID 31868085]; GLA (BioGRID) [PMID 35271311]; GLDC (BioGRID) [PMID 34244482]; GLUD1 (BioGRID) [PMID 35271311]; GNL2 (IntAct/BioGRID) [PMID 19615732, 35271311]; GNL3 (BioGRID) [PMID 35271311]; GRB10 (IntAct/BioGRID) [PMID 31980649].
G3BP2 interacts with GRB7 (BioGRID) [PMID 32360748]; GRSF1 (BioGRID) [PMID 32877691]; GTPBP4 (IntAct/BioGRID) [PMID 34901782, 35271311]; H1-0 (BioGRID) [PMID 35271311]; H1-10 (BioGRID) [PMID 35271311]; HDAC2 (BioGRID) [PMID 30737378]; HDAC6 (BioGRID) [PMID 35676659]; HDLBP (BioGRID) [PMID 35271311, 36244648]; HGS (BioGRID) [PMID 35271311]; HNF4A (BIND) [PMID 14988562]; HNRNPA1 (BioGRID) [PMID 25324306]; HNRNPD (BioGRID) [PMID 26318153]; HNRNPH1 (BioGRID) [PMID 26760575]; HNRNPL (BioGRID) [PMID 35271311]; HNRNPUL1 (IntAct) [PMID 34901782]; HP1BP3 (BioGRID) [PMID 35271311]; HSD17B10 (BioGRID) [PMID 35271311]; HSPA8 (BioGRID) [PMID 32687490]; HSPH1 (BioGRID) [PMID 35271311]; IARS1 (BioGRID) [PMID 35271311]; IFI16 (BioGRID) [PMID 31665637]; IFI30 (BioGRID) [PMID 26344197]; IGF2BP1 (BioGRID) [PMID 29395067, 35271311]; IGF2BP2 (BioGRID) [PMID 29395067]; IGF2BP3 (BioGRID) [PMID 26344197, 35031058, 35271311].
G3BP2 interacts with ILF3 (BioGRID) [PMID 35271311]; IMMT (IntAct) [PMID 34901782]; ING4 (IntAct/BioGRID) [PMID 16973615]; IRS4 (IntAct) [PMID 34901782]; IVNS1ABP (BioGRID) [PMID 23825951]; JUN (IntAct) [PMID 25609649]; KIF14 (BioGRID) [PMID 31586073]; KIF1C (IntAct) [PMID 36931259]; KIF20A (BioGRID) [PMID 31586073]; KIF23 (BioGRID) [PMID 31586073]; KLF16 (IntAct/BioGRID) [PMID 35140242]; KLF8 (IntAct/BioGRID) [PMID 35140242]; KLHDC3 (IntAct/BioGRID) [PMID 28514442, 33961781]; KRAS (BioGRID) [PMID 27684187]; KTN1 (BioGRID) [PMID 35271311]; L1TD1 (IntAct) [PMID 25702638]; LARP1 (BioGRID) [PMID 35271311]; LARP4 (BioGRID) [PMID 35271311]; LARP4B (BioGRID) [PMID 29395067, 35271311]; LASP1 (BioGRID) [PMID 25982273]; LCTL (IntAct) [PMID 26184334]; LIN28A (IntAct) [PMID 34816099]; LRRC59 (BioGRID) [PMID 35271311]; LRRK2 (IntAct) [PMID 31046837]; LSM12 (IntAct/BioGRID) [PMID 26184334, 29395067, 35271311].
G3BP2 interacts with LSM14A (IntAct/BioGRID) [PMID 26184334, 29395067]; LSM14B (IntAct) [PMID 26184334]; LSM2 (IntAct) [PMID 26184334]; LTV1 (BioGRID) [PMID 35271311]; LYAR (BioGRID) [PMID 35271311]; MAB21L2 (IntAct/BioGRID) [PMID 30833792]; MAP4K3 (BioGRID) [PMID 32640226]; MAPT (IntAct/BioGRID) [PMID 26269332, 35063084]; MARK3 (IntAct/BioGRID) [PMID 32707033]; MARS1 (BioGRID) [PMID 35271311]; MCRIP1 (IntAct) [PMID 26184334]; MCRIP2 (IntAct) [PMID 26184334]; MDM2 (BioGRID) [PMID 17297477]; MED12 (BioGRID) [PMID 27684187]; MEN1 (BioGRID) [PMID 35850772]; MEPCE (BioGRID) [PMID 24981860, 29845934]; METTL14 (BioGRID) [PMID 36597993]; METTL17 (BioGRID) [PMID 24981860]; MEX3B (BioGRID) [PMID 29395067]; MIR1-1 (BioGRID) [PMID 28431233]; MIR106A (BioGRID) [PMID 28431233]; MIR106B (BioGRID) [PMID 28431233]; MIR107 (BioGRID) [PMID 28431233]; MIR10B (BioGRID) [PMID 28431233]; MIR128-1 (BioGRID) [PMID 28431233].
G3BP2 interacts with MIR128-2 (BioGRID) [PMID 28431233]; MIR138-2 (BioGRID) [PMID 28431233]; MIR140 (BioGRID) [PMID 28431233]; MIR141 (BioGRID) [PMID 28431233]; MIR145 (BioGRID) [PMID 28431233]; MIR155 (BioGRID) [PMID 28431233]; MIR15B (BioGRID) [PMID 28431233]; MIR16-1 (BioGRID) [PMID 28431233]; MIR16-2 (BioGRID) [PMID 28431233]; MIR17 (BioGRID) [PMID 28431233]; MIR18A (BioGRID) [PMID 28431233]; MIR19A (BioGRID) [PMID 28431233]; MIR19B1 (BioGRID) [PMID 28431233]; MIR200A (BioGRID) [PMID 28431233]; MIR200B (BioGRID) [PMID 28431233]; MIR200C (BioGRID) [PMID 28431233]; MIR205 (BioGRID) [PMID 28431233]; MIR206 (BioGRID) [PMID 28431233]; MIR20B (BioGRID) [PMID 28431233]; MIR21 (BioGRID) [PMID 28431233]; MIR214 (BioGRID) [PMID 28431233]; MIR221 (BioGRID) [PMID 28431233]; MIR222 (BioGRID) [PMID 28431233]; MIR25 (BioGRID) [PMID 28431233]; MIR29B1 (BioGRID) [PMID 28431233].
G3BP2 interacts with MIR29C (BioGRID) [PMID 28431233]; MIR31 (BioGRID) [PMID 28431233]; MIR34A (BioGRID) [PMID 28431233]; MIR34B (BioGRID) [PMID 28431233]; MIR363 (BioGRID) [PMID 28431233]; MIR429 (BioGRID) [PMID 28431233]; MIR7-2 (BioGRID) [PMID 28431233]; MIR7-3 (BioGRID) [PMID 28431233]; MIR92A1 (BioGRID) [PMID 28431233]; MIR93 (BioGRID) [PMID 28431233]; MIR98 (BioGRID) [PMID 28431233]; MIRLET7A1 (BioGRID) [PMID 28431233]; MIRLET7A2 (BioGRID) [PMID 28431233]; MIRLET7A3 (BioGRID) [PMID 28431233]; MIRLET7B (BioGRID) [PMID 28431233]; MIRLET7C (BioGRID) [PMID 28431233]; MIRLET7D (BioGRID) [PMID 28431233]; MIRLET7E (BioGRID) [PMID 28431233]; MIRLET7F1 (BioGRID) [PMID 28431233]; MIRLET7F2 (BioGRID) [PMID 28431233]; MIRLET7G (BioGRID) [PMID 28431233]; MIRLET7I (BioGRID) [PMID 28431233]; MKI67 (IntAct) [PMID 34901782]; MKRN2 (BioGRID) [PMID 29395067]; MOB3C (BioGRID) [PMID 37536630].
G3BP2 interacts with MOV10 (BioGRID) [PMID 29395067]; MTDH (BioGRID) [PMID 35271311]; MTPN (BioGRID) [PMID 35271311]; MYC (BioGRID) [PMID 35013218]; MYCN (BioGRID) [PMID 35013218]; MYH4 (IntAct) [PMID 26184334]; NAPA (IntAct) [PMID 28877994]; NAPG (IntAct) [PMID 28877994]; NCL (BioGRID) [PMID 35271311]; NEK7 (IntAct/BioGRID) [PMID 32707033]; NEPRO (IntAct/BioGRID) [PMID 19615732]; NF2 (BioGRID) [PMID 26549023]; NFKB1 (HPRD) [PMID 10969074]; NFKBIA (BioGRID/HPRD) [PMID 10969074]; NOB1 (BioGRID) [PMID 35271311]; NOL6 (IntAct) [PMID 34901782]; NOLC1 (IntAct) [PMID 34901782]; NOMO3 (BioGRID) [PMID 35271311]; NOP2 (IntAct) [PMID 34901782]; NPM1 (BioGRID) [PMID 35271311]; NR3C1 (BioGRID) [PMID 31182584]; NSRP1 (BioGRID) [PMID 24981860]; NTRK1 (BioGRID) [PMID 25921289]; NUDCD2 (BioGRID) [PMID 32665550]; NUFIP2 (IntAct/BioGRID) [PMID 19615732, 24981860, 26184334, 26186194, 28514442, 29395067 and 3 more].
G3BP2 interacts with NUP153 (IntAct/BioGRID) [PMID 26186194, 28514442]; NUP210 (IntAct) [PMID 34901782]; NUP214 (IntAct/BioGRID) [PMID 19615732, 26186194, 28514442, 33961781]; NUP62 (IntAct/BioGRID) [PMID 19615732, 26186194]; NUP88 (IntAct/BioGRID) [PMID 26186194, 28514442]; OAS3 (IntAct/BioGRID) [PMID 30833792]; OBSL1 (BioGRID) [PMID 31343991]; OGT (BioGRID) [PMID 32994395]; ONECUT1 (BIND) [PMID 14988562]; OTUD4 (BioGRID) [PMID 29395067]; PA2G4 (BioGRID) [PMID 35271311]; PABPC1 (IntAct/BioGRID) [PMID 23279204, 26184334, 26344197, 29395067, 35271311]; PABPC3 (IntAct) [PMID 26184334]; PABPC4 (IntAct/BioGRID) [PMID 26184334, 26344197, 35271311]; PATL1 (IntAct) [PMID 26184334]; PDCD4 (BioGRID) [PMID 35271311]; PDE4B (BioGRID) [PMID 34039624]; PHAX (BioGRID) [PMID 35831314]; PHB1 (BioGRID) [PMID 27025967]; PHGDH (IntAct) [PMID 28877994]; PIK3R1 (BioGRID) [PMID 26839216]; PIN1 (BioGRID) [PMID 16055720]; PLEKHA7 (IntAct) [PMID 28877994]; PNO1 (BioGRID) [PMID 35271311]; POM121 (IntAct/BioGRID) [PMID 26186194, 28514442, 33961781].
G3BP2 interacts with POM121C (BioGRID) [PMID 26186194, 28514442, 33961781]; POP1 (BioGRID) [PMID 35271311]; PPP1R10 (BioGRID) [PMID 24981860]; PPP1R12A (BioGRID) [PMID 35831314]; PPT1 (BioGRID) [PMID 26217791]; PRC1 (BioGRID) [PMID 31586073]; PRKN (BioGRID) [PMID 35256949, 35509820]; PRMT1 (BioGRID) [PMID 34728620]; PRPF8 (IntAct/BioGRID) [PMID 26344197, 34901782]; PRRC2A (BioGRID) [PMID 29395067, 35271311]; PRRC2B (IntAct/BioGRID) [PMID 34799561, 35271311]; PRRC2C (BioGRID) [PMID 35271311]; PSMB9 (IntAct/BioGRID) [PMID 30833792]; PTCHD1 (IntAct) [PMID 36769003]; PTEN (BioGRID) [PMID 15717329]; PUM1 (BioGRID) [PMID 29395067]; PYHIN1 (BioGRID) [PMID 28077445]; QARS1 (BioGRID) [PMID 35271311]; R3HDM2 (BioGRID) [PMID 29395067]; RACK1 (BioGRID) [PMID 35271311]; RAF1 (BioGRID) [PMID 36244648]; RANBP9 (BioGRID) [PMID 35833506]; RARA (BioGRID) [PMID 35271311]; RARS1 (BioGRID) [PMID 35271311]; RBM39 (BioGRID) [PMID 28302793].
G3BP2 interacts with RBM47 (BioGRID) [PMID 29395067]; RBM8A (BioGRID) [PMID 35271311]; RBMS1 (BioGRID) [PMID 29395067]; RBMX (IntAct) [PMID 34901782]; RC3H1 (BioGRID) [PMID 30209976]; RC3H2 (BioGRID) [PMID 30209976]; RECQL4 (BioGRID) [PMID 29229926]; REST (BioGRID) [PMID 27976729]; RFC4 (BioGRID) [PMID 35271311]; RIOK1 (BioGRID) [PMID 21081503, 35589951]; RNF113A (BioGRID) [PMID 35819319]; RNF2 (BioGRID) [PMID 24457600]; RNH1 (IntAct/BioGRID) [PMID 19615732]; RPF2 (IntAct/BioGRID) [PMID 19615732]; RPL10 (IntAct/BioGRID) [PMID 26496610, 35271311]; RPL10A (BioGRID) [PMID 35271311]; RPL11 (BioGRID) [PMID 35271311]; RPL12 (BioGRID) [PMID 35271311]; RPL13 (BioGRID) [PMID 35271311]; RPL13A (BioGRID) [PMID 35271311]; RPL14 (BioGRID) [PMID 35271311]; RPL15 (IntAct/BioGRID) [PMID 34901782, 35271311]; RPL17 (BioGRID) [PMID 35271311]; RPL18 (IntAct/BioGRID) [PMID 34901782, 35271311]; RPL18A (BioGRID) [PMID 35271311].
G3BP2 interacts with RPL21 (BioGRID) [PMID 35271311]; RPL22 (BioGRID) [PMID 35271311]; RPL22L1 (IntAct/BioGRID) [PMID 19615732, 35271311]; RPL23 (BioGRID) [PMID 35271311]; RPL23A (BioGRID) [PMID 35271311]; RPL24 (IntAct/BioGRID) [PMID 34901782, 35271311]; RPL26L1 (BioGRID) [PMID 35271311]; RPL27 (IntAct/BioGRID) [PMID 34901782, 35271311]; RPL27A (BioGRID) [PMID 35271311]; RPL28 (BioGRID) [PMID 35271311]; RPL29 (IntAct/BioGRID) [PMID 26184334, 35271311]; RPL3 (BioGRID) [PMID 35271311]; RPL30 (BioGRID) [PMID 35271311]; RPL31 (IntAct/BioGRID) [PMID 34901782, 35271311]; RPL32 (BioGRID) [PMID 35271311]; RPL34 (BioGRID) [PMID 35271311]; RPL35 (IntAct/BioGRID) [PMID 34901782, 35271311]; RPL36 (BioGRID) [PMID 35271311]; RPL38 (BioGRID) [PMID 35271311]; RPL3L (IntAct/BioGRID) [PMID 19615732]; RPL4 (BioGRID) [PMID 35271311]; RPL5 (BioGRID) [PMID 35271311]; RPL6 (BioGRID) [PMID 35271311]; RPL7 (BioGRID) [PMID 35271311]; RPL7A (BioGRID) [PMID 35271311].
G3BP2 interacts with RPL7L1 (IntAct) [PMID 34901782]; RPL8 (BioGRID) [PMID 35271311]; RPL9 (BioGRID) [PMID 35271311]; RPL9P7 (BioGRID) [PMID 35271311]; RPL9P8 (BioGRID) [PMID 35271311]; RPLP0 (IntAct/BioGRID) [PMID 26184334, 35271311]; RPLP1 (BioGRID) [PMID 35271311]; RPLP2 (BioGRID) [PMID 35271311]; RPN1 (IntAct) [PMID 28877994, 34901782]; RPN2 (BioGRID) [PMID 36168628]; RPRD1B (IntAct) [PMID 28877994]; RPS10 (BioGRID) [PMID 35271311]; RPS11 (BioGRID) [PMID 35271311]; RPS12 (BioGRID) [PMID 35271311]; RPS13 (IntAct/BioGRID) [PMID 34901782, 35271311]; RPS14 (BioGRID) [PMID 35271311]; RPS15 (BioGRID) [PMID 35271311]; RPS15A (BioGRID) [PMID 35271311]; RPS16 (BioGRID) [PMID 35271311]; RPS17 (IntAct/BioGRID) [PMID 34901782, 35271311]; RPS18 (BioGRID) [PMID 35271311]; RPS19 (BioGRID) [PMID 35271311, 35831314]; RPS2 (BioGRID) [PMID 35271311]; RPS20 (BioGRID) [PMID 34079125, 35271311]; RPS21 (BioGRID) [PMID 35271311].
G3BP2 interacts with RPS23 (BioGRID) [PMID 35271311]; RPS24 (IntAct/BioGRID) [PMID 34901782, 35271311]; RPS25 (BioGRID) [PMID 35271311]; RPS26 (BioGRID) [PMID 35271311]; RPS27 (BioGRID) [PMID 35271311]; RPS27L (BioGRID) [PMID 35271311]; RPS28 (BioGRID) [PMID 35271311]; RPS3 (BioGRID) [PMID 35271311]; RPS3A (BioGRID) [PMID 35271311]; RPS4X (BioGRID) [PMID 35271311]; RPS5 (BioGRID) [PMID 35271311]; RPS6 (BioGRID) [PMID 27022092, 35271311]; RPS7 (BioGRID) [PMID 35271311]; RPS8 (IntAct/BioGRID) [PMID 34901782, 35271311]; RPS9 (IntAct/BioGRID) [PMID 34901782, 35271311]; RPSA (IntAct/BioGRID) [PMID 28877994, 35271311]; RRBP1 (IntAct/BioGRID) [PMID 28877994, 35271311]; RRP1B (IntAct) [PMID 34901782]; RRP7A (IntAct) [PMID 34901782]; RSL1D1 (BioGRID) [PMID 35271311]; RSPRY1 (IntAct) [PMID 28877994]; RTRAF (BioGRID) [PMID 35271311]; RYBP (IntAct) [PMID 34316702]; SAFB (IntAct) [PMID 28877994]; SDAD1 (BioGRID) [PMID 35271311].
G3BP2 interacts with SDC4 (IntAct) [PMID 28877994]; SEC13 (IntAct) [PMID 28877994]; SEC23A (IntAct) [PMID 28877994]; SEC23B (IntAct) [PMID 28877994]; SEC24C (IntAct) [PMID 28877994]; SEC61B (BioGRID) [PMID 35271311]; SEH1L (IntAct) [PMID 28877994]; SEMA7A (IntAct) [PMID 28877994]; SEPHS1 (IntAct) [PMID 28877994]; SEPTIN2 (IntAct) [PMID 28877994]; SEPTIN7 (IntAct) [PMID 28877994]; SERBP1 (BioGRID) [PMID 34079125, 35271311]; SERPINH1 (IntAct) [PMID 28877994]; SET (IntAct) [PMID 28877994]; SETD1A (IntAct) [PMID 28877994]; SF1 (IntAct) [PMID 28877994]; SFN (BioGRID) [PMID 17361185]; SFPQ (IntAct) [PMID 26184334, 28877994]; SGF29 (IntAct) [PMID 28877994]; SGTA (IntAct) [PMID 28877994]; SH3GL1 (IntAct) [PMID 28877994]; SH3KBP1 (IntAct) [PMID 28877994]; SHKBP1 (IntAct) [PMID 28877994]; SIPA1L3 (IntAct) [PMID 28877994]; SIRT6 (BioGRID) [PMID 34244565].
G3BP2 interacts with SKIC3 (BioGRID) [PMID 35271311]; SKIC8 (BioGRID) [PMID 35271311]; SLBP (IntAct) [PMID 28877994]; SLC16A11 (IntAct) [PMID 28666119]; SLC25A11 (IntAct) [PMID 34901782]; SLC25A13 (IntAct) [PMID 34901782]; SLC25A3 (IntAct) [PMID 34901782]; SMN1 (IntAct) [PMID 28877994]; SMN2 (IntAct) [PMID 28877994]; SMTN (IntAct) [PMID 28877994]; SND1 (BioGRID) [PMID 35271311]; SNIP1 (BioGRID) [PMID 24981860]; SNRNP200 (IntAct) [PMID 34901782]; SNRNP40 (BioGRID) [PMID 35831314]; SNRNP70 (IntAct/BioGRID) [PMID 28877994, 29802200]; SNRPD3 (IntAct) [PMID 26184334]; SNW1 (IntAct/BioGRID) [PMID 20467437, 28877994]; SNX9 (IntAct) [PMID 28877994]; SORBS1 (IntAct) [PMID 28877994]; SORBS2 (IntAct) [PMID 28877994]; SOX2 (BioGRID) [PMID 21280222]; SPINT1 (IntAct) [PMID 28877994]; SPOP (BioGRID) [PMID 32905556]; SPTAN1 (IntAct) [PMID 28877994]; SPTBN1 (IntAct) [PMID 28877994].
G3BP2 interacts with SQSTM1 (IntAct/BioGRID) [PMID 28877994, 31501480]; SRC (IntAct) [PMID 28877994]; SRP14 (BioGRID) [PMID 35271311]; SRP19 (BioGRID) [PMID 35271311]; SRP54 (BioGRID) [PMID 35271311]; SRP68 (BioGRID) [PMID 35271311]; SRP72 (BioGRID) [PMID 35271311]; SRRM2 (IntAct) [PMID 28877994]; SRRT (IntAct) [PMID 28877994]; SSR1 (IntAct) [PMID 28877994]; SSR4 (BioGRID) [PMID 35271311]; STAU1 (IntAct/BioGRID) [PMID 30948266, 34901782, 35271311, 36232890]; STK24 (IntAct/BioGRID) [PMID 17353931]; STOML2 (IntAct) [PMID 28877994]; STON2 (IntAct) [PMID 28877994]; SUZ12 (BioGRID) [PMID 24457600]; SYNCRIP (BioGRID) [PMID 29395067]; TARDBP (BioGRID) [PMID 20020773]; TBL3 (IntAct) [PMID 34901782]; TDRD3 (BioGRID) [PMID 29395067]; TECR (IntAct) [PMID 34901782]; TENT5C (BioGRID) [PMID 32963011]; TERF2 (BioGRID) [PMID 20811636]; TLX1 (IntAct/BioGRID) [PMID 35140242]; TNF (BioGRID) [PMID 27545878].
G3BP2 interacts with TOP2A (IntAct/BioGRID) [PMID 34901782, 35271311]; TOP2B (BioGRID) [PMID 35271311]; TOP3B (BioGRID) [PMID 34709727]; TP53 (BioGRID) [PMID 17297477, 29379164]; TPR (BioGRID) [PMID 35831314]; TRA2B (IntAct) [PMID 34901782]; TRIM14 (BioGRID) [PMID 29053956]; TRIM25 (IntAct/BioGRID) [PMID 28514442, 29117863, 29379164, 29395067, 33961781, 34799561 and 1 more]; TRIM28 (BioGRID) [PMID 29955894]; TRIM31 (BioGRID) [PMID 34650049]; TRIM50 (BioGRID) [PMID 28431233]; TRIM67 (BioGRID) [PMID 36215168]; TRIM72 (BioGRID) [PMID 34521423]; TRIP13 (IntAct) [PMID 34901782]; TRIP4 (BioGRID) [PMID 35271311]; TRMT1L (BioGRID) [PMID 35271311]; TSR1 (BioGRID) [PMID 35271311]; TUBB6 (IntAct) [PMID 34901782]; TWIST1 (IntAct/DIP) [PMID 25893917]; UBAP2 (IntAct/BioGRID) [PMID 19615732]; UBAP2L (IntAct/BioGRID) [PMID 29395067, 31114027, 34799561]; UBC (BioGRID) [PMID 16196087]; UFL1 (BioGRID) [PMID 32807901]; UIMC1 (IntAct/BioGRID) [PMID 19615732]; UNK (BioGRID) [PMID 29395067].
G3BP2 interacts with UPF1 (BioGRID) [PMID 35271311]; UQCRH (IntAct) [PMID 34901782]; USP10 (IntAct/BioGRID) [PMID 19615732, 23279204, 24981860, 25416956, 26186194, 27022092 and 13 more]; USP14 (BioGRID) [PMID 30425250]; USP19 (BioGRID) [PMID 35271311]; USP9X (BioGRID) [PMID 35831314]; VCP (BioGRID) [PMID 23383273]; VDAC2 (IntAct) [PMID 34901782]; VDAC3 (IntAct) [PMID 34901782]; WDR36 (IntAct/BioGRID) [PMID 19615732, 34901782]; WDR5 (BioGRID) [PMID 33022573]; WDR77 (BioGRID) [PMID 28977470]; WWP2 (BioGRID) [PMID 25071155, 31048545]; YARS1 (BioGRID) [PMID 26344197]; YBX1 (IntAct) [PMID 23986595, 26184334]; YTHDF1 (BioGRID) [PMID 29395067]; YTHDF2 (BioGRID) [PMID 29395067]; YTHDF3 (BioGRID) [PMID 29395067]; ZBTB10 (BioGRID) [PMID 30629181]; ZBTB18 (IntAct) [PMID 35800763]; ZC3H15 (BioGRID) [PMID 35271311]; ZC3H7A (BioGRID) [PMID 29395067]; ZC3HAV1 (BioGRID) [PMID 29395067]; ZEB1 (BioGRID) [PMID 34462429]; ZNF618 (IntAct/BioGRID) [PMID 32296183].
G3BP2 interacts with ZRANB1 (BioGRID) [PMID 35944360].
G3BP2 is in a complex with TRIM25 (CORUM) [PMID 29379164].